# EPILEPTIC ENCEPHALOPATHY

Organism: Homo sapiens
Source: Enrichr library ClinVar 2025
Set type: genes associated with a disease
Resource: https://www.ncbi.nlm.nih.gov/clinvar/

Genes (33):
- UGDH (UDP-glucose 6-dehydrogenase)
- GABBR2 (gamma-aminobutyric acid type B receptor subunit 2)
- SCN8A (sodium voltage-gated channel alpha subunit 8)
- FASN (fatty acid synthase)
- SMC1A (structural maintenance of chromosomes 1A)
- UBE3A (ubiquitin protein ligase E3A)
- CDKL5 (cyclin dependent kinase like 5)
- RYR3 (ryanodine receptor 3)
- SPTAN1 (spectrin alpha, non-erythrocytic 1)
- DDI2 (DDI proteasomal shuttling factor 2)
- PHGDH (phosphoglycerate dehydrogenase)
- ATP7B (ATPase copper transporting beta)
- AVEN (apoptosis and caspase activation inhibitor)
- KCNB1 (potassium voltage-gated channel subfamily B member 1)
- WWOX (WW domain containing oxidoreductase)
- MAPK10 (mitogen-activated protein kinase 10)
- HNRNPU (heterogeneous nuclear ribonucleoprotein U)
- GABRB3 (gamma-aminobutyric acid type A receptor subunit beta3)
- STXBP1 (syntaxin binding protein 1)
- TRIT1 (tRNA isopentenyltransferase 1)
- KCNQ2 (potassium voltage-gated channel subfamily Q member 2)
- ATP2B4 (ATPase plasma membrane Ca2+ transporting 4)
- SCN2A (sodium voltage-gated channel alpha subunit 2)
- TRPM3 (transient receptor potential cation channel subfamily M member 3)
- HCN1 (hyperpolarization activated cyclic nucleotide gated potassium channel 1)
- ARX (aristaless related homeobox)
- SCN1A (sodium voltage-gated channel alpha subunit 1)
- PDHA1 (pyruvate dehydrogenase E1 subunit alpha 1)
- MTRFR (mitochondrial translation release factor in rescue)
- CACNA1A (calcium voltage-gated channel subunit alpha1 A)
- PPP3CA (protein phosphatase 3 catalytic subunit alpha)
- GABRD (gamma-aminobutyric acid type A receptor subunit delta)
- PNKP (polynucleotide kinase 3'-phosphatase)
